Organism: Caenorhabditis elegans
Source: WormEnrichr library GO Biological Process 2018
Set type: genes annotated to a Gene Ontology biological process

Genes (50):
npp-3, pfd-6, T23G11.7, rpn-9, Y18D10A.22, unc-61, nuo-1, C18B2.5, cogc-4, knl-3, unc-59, kbp-2, hcp-4, hcp-1, rho-1, hcp-3, cand-1, Y34B4A.2, lonp-1, tag-138, mis-12, F32B4.2, immp-1, clic-1, rpn-13,
npp-5, dnj-1, kbp-1, rpn-6.1, T23G4.2, rpn-6.2, unc-87, mel-28, npp-13, mcm-7, spg-7, drr-2, knl-1, rpn-10, hipr-1, F37F2.2, unc-89, tomm-20, nuaf-1, immp-2, tbcc-1, Y57E12AL.6, pfd-3, fcho-1, daf-41

Set: cellular protein complex assembly (GO:0043623)
